peripheral T-cell lymphoma
Drosophila melanogaster, Alliance of Genome Resources disease annotations

A mature T-cell and NK-cell lymphoma includes a group of T-cell lymphomas that develop away from the thymus.

Identifier: DOID:0050749
Synonyms: peripheral T-cell lymphomas
Parent terms: is a mature T-cell and NK-cell lymphoma; is a T-cell non-Hodgkin lymphoma
Child terms with annotated genes: primary cutaneous T-cell non-Hodgkin lymphoma (2)
Evidence codes: IEA electronic annotation

Associated genes (1):
- roq (roquin): implicated via orthology, IEA based on Rc3h1 (Mmu)

Further genes annotated to more specific terms (2):
- sima (similar)
- Sod2 (Superoxide dismutase 2 (Mn))
